GO term: amyloid-beta clearance
Species: Danio rerio
Database: Gene Ontology annotations
Description: The process in which amyloid-beta is removed from extracellular brain regions by mechanisms involving cell surface receptors.
Identifier: GO:0097242
Synonyms: beta-amyloid clearance
Parent terms: is a multicellular organismal process
Child terms with annotated genes: amyloid-beta clearance by transcytosis (1); amyloid-beta clearance by cellular catabolic process (1)
Aspect: biological process
Evidence codes: IEA electronic annotation

Genes annotated directly (1):
- ide (insulin degrading enzyme): involved in, IEA

Further genes annotated to more specific terms (1):
- lrp1ab (low density lipoprotein receptor-related protein 1Ab)
